Gene list: satisfactory
Species: Homo sapiens
Database: Harmonizome dataset GeneRIF Biological Term Annotations
Set type: biological term
Association: gene-biological term associations from literature-supported statements describing functions of genes
Measurement: association by literature curation

Genes (8):
- CTTN (cortactin)
- HFE (homeostatic iron regulator)
- PTEN (phosphatase and tensin homolog)
- IL10 (interleukin 10)
- APOB (apolipoprotein B)
- CETP (cholesteryl ester transfer protein)
- PARP1 (poly(ADP-ribose) polymerase 1)
- S100A2 (S100 calcium binding protein A2)
